GO term: L-arginine transmembrane export from vacuole
Species: Schizosaccharomyces pombe
Database: Gene Ontology annotations
Description: The directed movement of L-arginine out of the vacuole, across the vacuolar membrane.
Identifier: GO:1990818
Parent terms: is a amino acid transmembrane export from vacuole; is a L-arginine transmembrane transport
Aspect: biological process
Evidence codes: IMP mutant phenotype

Genes annotated directly (1):
- avt3 (vacuolar amino acid transmembrane transporter Avt3): involved in, IMP PMID:26083598
